Phenotype: Pancreatic adenocarcinoma
Species: Homo sapiens
Database: Human Phenotype Ontology gene annotations
Description: The presence of an adenocarcinoma of the pancreas.
Identifier: HP:0006725
Parent terms: is a Neoplasm of the pancreas

Genes with this phenotype in their diseases (35):
- AAGAB (alpha and gamma adaptin binding protein): Punctate palmoplantar keratoderma type 1 (ORPHA:79501, very rare)
- APC (APC regulator of Wnt signaling pathway): Familial adenomatous polyposis (ORPHA:733, very rare)
- ATM (ATM serine/threonine kinase): Familial colorectal cancer Type X (ORPHA:440437, occasional)
- BMPR1A (bone morphogenetic protein receptor type 1A): Familial colorectal cancer Type X (ORPHA:440437, occasional)
- BRCA1 (BRCA1 DNA repair associated): Familial pancreatic carcinoma (ORPHA:1333, obligate)
- BRCA2 (BRCA2 DNA repair associated): Familial colorectal cancer Type X (ORPHA:440437, occasional); Familial pancreatic carcinoma (ORPHA:1333, obligate)
- CDC73 (cell division cycle 73): Parathyroid carcinoma (ORPHA:143, very rare); Hyperparathyroidism-jaw tumor syndrome (ORPHA:99880, very rare); hyperparathyroidism 2 with jaw tumors (OMIM:145001)
- CDKN2A (cyclin dependent kinase inhibitor 2A): melanoma-pancreatic cancer syndrome (OMIM:606719); Familial pancreatic carcinoma (ORPHA:1333, obligate)
- CHEK2 (checkpoint kinase 2): Familial colorectal cancer Type X (ORPHA:440437, occasional)
- COL14A1 (collagen type XIV alpha 1 chain): Punctate palmoplantar keratoderma type 1 (ORPHA:79501, very rare)
- CTRC (chymotrypsin C): Tropical pancreatitis (ORPHA:103918, occasional)
- EPCAM (epithelial cell adhesion molecule): Lynch syndrome (ORPHA:144, occasional)
- KRAS (KRas proto-oncogene, GTPase): Lynch syndrome (ORPHA:144, occasional); Familial pancreatic carcinoma (ORPHA:1333, obligate)
- MLH1 (mutL homolog 1): Lynch syndrome (ORPHA:144, occasional)
- MSH2 (mutS homolog 2): Lynch syndrome (ORPHA:144, occasional)
- MSH6 (mutS homolog 6): Lynch syndrome (ORPHA:144, occasional)
- MUTYH (mutY DNA glycosylase): Familial colorectal cancer Type X (ORPHA:440437, occasional)
- NPAT (nuclear protein, coactivator of histone transcription): Familial colorectal cancer Type X (ORPHA:440437, occasional)
- NTHL1 (nth like DNA glycosylase 1): NTHL1-related polyposis (ORPHA:454840, occasional); familial adenomatous polyposis 3 (OMIM:616415, 1/7)
- PALB2 (partner and localizer of BRCA2): Familial pancreatic carcinoma (ORPHA:1333, obligate); pancreatic cancer, susceptibility to, 3 (OMIM:613348)
- PALLD (palladin, cytoskeletal associated protein): pancreatic cancer, susceptibility to, 1 (OMIM:606856); Familial pancreatic carcinoma (ORPHA:1333, obligate)
- PIK3CA (phosphatidylinositol-4,5-bisphosphate 3-kinase catalytic subunit alpha): Lynch syndrome (ORPHA:144, occasional)
- PMS1 (PMS1 homolog 1, mismatch repair system component): Lynch syndrome (ORPHA:144, occasional)
- PMS2 (PMS1 homolog 2, mismatch repair system component): Lynch syndrome (ORPHA:144, occasional)
- POLD1 (DNA polymerase delta 1, catalytic subunit): Familial colorectal cancer Type X (ORPHA:440437, occasional)
- POLE (DNA polymerase epsilon, catalytic subunit): Familial colorectal cancer Type X (ORPHA:440437, occasional)
- RABL3 (RAB, member of RAS oncogene family like 3): pancreatic cancer, susceptibility to, 5 (OMIM:618680); Familial pancreatic carcinoma (ORPHA:1333, obligate)
- RNF43 (ring finger protein 43): Serrated polyposis syndrome (ORPHA:157798, very rare)
- RPS20 (ribosomal protein S20): Familial colorectal cancer Type X (ORPHA:440437, occasional)
- SEMA4A (semaphorin 4A): Familial colorectal cancer Type X (ORPHA:440437, occasional)
- SMAD4 (SMAD family member 4): Familial pancreatic carcinoma (ORPHA:1333, obligate)
- SPINK1 (serine peptidase inhibitor Kazal type 1): Tropical pancreatitis (ORPHA:103918, occasional)
- STK11 (serine/threonine kinase 11): Peutz-Jeghers syndrome (ORPHA:2869, occasional)
- TGFBR2 (transforming growth factor beta receptor 2): Lynch syndrome (ORPHA:144, occasional)
- TP53 (tumor protein p53): Familial pancreatic carcinoma (ORPHA:1333, obligate)
